Organism: Saccharomyces cerevisiae S288C
Source: Gene Ontology annotations
Aspect: biological process
Evidence codes: IDA direct assay; IEA electronic annotation; IMP mutant phenotype

Genes annotated directly (3):
- ASG1 (Asg1p): involved in, IMP PMID:26875874
- MGA2 (Mga2p): involved in, IMP PMID:34407429; IEA
- SPT23 (Spt23p): involved in, IDA PMID:34407429; IEA

GO term: fatty acid homeostasis
Any process involved in the maintenance of an internal steady state of fatty acid within an organism or cell.
Identifier: GO:0055089
Parent terms: is a lipid homeostasis
